Disease: rectum adenocarcinoma
Species: Rattus norvegicus
Database: Alliance of Genome Resources disease annotations
Description: A rectum cancer that derives from epithelial cells of glandular origin.
Identifier: DOID:1996
Synonyms: rectal adenocarcinoma
Parent terms: is a colorectal adenocarcinoma; is a large intestine adenocarcinoma; is a Rectum Carcinoma
Evidence codes: IEA electronic annotation

Associated genes (6):
- Stat3 (signal transducer and activator of transcription 3): implicated via orthology, IEA based on STAT3 (Hsa)
- Slc7a5 (solute carrier family 7 member 5): marker via orthology, IEA based on SLC7A5 (Hsa)
- Stat6 (signal transducer and activator of transcription 6): implicated via orthology, IEA based on STAT6 (Hsa)
- Stat4 (signal transducer and activator of transcription 4): implicated via orthology, IEA based on STAT4 (Hsa)
- Kdm6a (lysine demethylase 6A): marker via orthology, IEA based on KDM6A (Hsa)
- Eef2 (eukaryotic translation elongation factor 2): marker via orthology, IEA based on EEF2 (Hsa)
